Organism: Homo sapiens
Source: Harmonizome dataset GO Biological Process Annotations 2025
Set type: biological process
Association: gene-biological process associations from curated gene annotations
Measurement: association by literature curation

Genes (9):
- CECR2 (CECR2 histone acetyl-lysine reader)
- DFFB (DNA fragmentation factor subunit beta)
- DICER1 (dicer 1, ribonuclease III)
- DNASE1L3 (deoxyribonuclease 1L3)
- DNASE2 (deoxyribonuclease 2, lysosomal)
- DNASE2B (deoxyribonuclease 2 beta)
- ENDOG (endonuclease G)
- EXOG (exo/endonuclease G)
- FOXL2 (forkhead box L2)

Gene list: apoptotic DNA fragmentation
The cleavage of DNA during apoptosis, which usually occurs in two stages: cleavage into fragments of about 50 kbp followed by cleavage between nucleosomes to yield 200 bp fragments. (Gene Ontology, GO_0006309)
Link: http://amigo.geneontology.org/amigo/term/GO:0006309
